# Leukemogenesis

Organism: Homo sapiens
Source: DisGeNET, all sources
Class: Neoplastic Process

Score 0.1 to 0.3 (51):
ABL1, AKT1, ALK, ATM, BCL2, BCL6, BCR, RUNX1, RUNX1T1, CBFB, CDKN2A, CCR7, CREBBP, CSF3R, DNMT3A, EIF4E, ETV6, MECOM, EZH2, FLT3, GATA1, TLX1, HOXA9, MEIS1, KMT2A,
MYC, MYH11, NOTCH1, NPM1, NUP98, PAX5, PIK3CA, PIK3CB, PIK3CD, PIK3CG, PML, PTPN11, RARA, STAT5A, STAT5B, TAL1, TP53, MLLT10, TCL1A, PDLIM7, TCL1B, MALT1, SALL4, AICDA, DOT1L,
MIR155

Score below 0.1, mostly text-mined (945):
CDKN2B, CEBPA, DNMT3B, KIT, LMO2, MDM2, MTTP, MYB, PRDM1, BMI1, EVPL, MEN1, OPN1LW, SOAT1, STAT3, KAT6A, PAG1, PCBP4, CSF1R, FGFR1, GATA2, HLF, MLLT1, NRAS, PIM1,
CNTN2, ZBTB16, TET2, MIR17HG, BIRC3, CCND1, OPN1SW, CD34, IDH2, IGH, IL2, IL10, JAK2, NOTCH3, PBX1, RAC1, WT1, KMT2D, MRPL28, SUB1, NXT1, PRAM1, ASXL1, H3P9, ATR,
BCL2A1, CALM1, CALM2, CALM3, CD6, CD19, CDKN1B, DCC, DNMT1, ERG, IDH1, IL7, MCL1, NFKB2, MAPK1, PTEN, TRBV20OR9-2, TNF, TP73, CXCR4, PICALM, SNAP91, IKZF1, SIRT1, FOXP1,
RTEL1, GLIS2, H3P10, FAS, CDX2, CSF3, EPHB2, FOXM1, NR4A1, HOXD13, IL15, SET, TERT, EBI3, TRIB1, PRMT5, NCOA2, KAT5, EBP, IGHV3-69-1, CHMP5, POLE3, BCL11B, ARHGAP24, MIR142,
MIR34A, RUMY2, RUMY1, COMMD3-BMI1, LOC102723407, LOC102724971, H3P11, RHOA, BCL2L1, BCL2L2, BTG1, TNFRSF8, CD40, CTNNB1, DLX5, DOK1, FOXO3, FLI1, FLII, MTOR, FUS, GATA3, GFI1, GSK3B, HBZ,
HIF1A, HLX, HOXA10, PRMT1, ID3, IFI27, IL6, JAK1, JAK3, KRAS, LMO1, MGMT, MLF1, MYD88, NFKB1, PBX3, MAPK3, MAP2K1, MAP2K7, PSMD9, CXCL12, SRSF1, SKP2, SMARCA4, SMARCB1,
TWIST1, UCHL1, VEGFA, NUP214, TNFSF13, TNFRSF14, IL18R1, MBD2, LONP1, KMT2B, RASGRP1, ZNRD2, IGF2BP1, CTCF, DCTN6, KDM1A, BRD4, IGHV3OR16-7, SETD2, TMED7, LEF1, ETV7, CXXC5, PCDH10, KMT2C,
BACH2, CRLF2, COP1, BTLA, TICAM2, MIR150, TMED7-TICAM2, ALL1, H3P23, ACTB, JAG1, ANGPT1, ARNT, BAX, BCL3, BUB1, CASP2, CBFA2T3, CD38, CDH1, CDK4, CDK9, CDKN1A, CDKN2C, CDX4,
CKS1B, CMA1, CREB1, CSF2, DDX10, ATN1, EGR1, EP300, ETS1, F2R, PTK2B, FIM3, FOXO1, FLT3LG, FOS, FOSB, HMGA1, HNRNPK, HOXA@, HOXA5, HSP90AA1, IRF8, ID1, IGF2, IL2RA,
IL3, IL4, IL7R, CXCL8, IL9, INPP5D, IRF4, JUN, JUNB, JUND, LAIR1, LYL1, MLLT3, MLLT6, MPO, MVD, NTRK1, OGG1, PEBP1, PRKN, PDGFRB, PMS2, SEPTIN5, PTPA, PTPN1,
PTPN2, PTPN6, RAG2, RARG, RELA, RIT1, SELENOP, SLC16A1, SMARCA2, SOS1, SOX4, SPP1, TCF12, PRDX2, TNFAIP3, KDM6A, VAV1, VIS1, WNT5A, XRCC1, ZFP36, EVI5, DEK, CHAF1B, NR1I2,
BCL10, ARHGEF2, NCOR1, NCOR2, MTSS1, TELO2, ABI1, BCL2L11, SH2B3, HAX1, ANP32B, PPP1R13L, RAB40B, PTP4A3, PSIP1, MCAT, TRIB2, MCTS1, HIPK2, SMARCAL1, IL22, GDE1, AHI1, ASXL2, QRSL1,
FBXW7, BATF3, CBX8, HACE1, IL21, PRDM16, FTO, SLC52A2, MUL1, BAALC, WLS, CDCA7, MIXL1, KDM2B, LHX4, RASGRP4, MSI2, CKS1BP7, E2F7, PWAR1, CBLL2, JMJD1C, LOC390714, LINC01194, MIR139,
MIR15A, MIR203A, MIR21, MIR29B1, MIR29B2, MIR196B, MIR193B, MEF2B, BCL2L2-PABPN1, LOC105379528, ERVK-32, LINC02605, NAT1, NAT2, ABL2, ACVR1, ADRA1A, ADRA2B, AP2A1, AHR, AKT2, AMD1, BIN1, ANGPT2, APAF1,
APC, APOA4, APP, AR, ARF3, RERE, AXL, BCS1L, BDNF, BLK, CXCR5, BMP4, ZFP36L1, BRS3, BTK, VPS51, FMNL1, CA2, DDR1, CALR, CAPN2, CASP3, CAV1, RUNX2, RUNX3,
CBL, CBS, CCNE1, CCNT1, CD44, CD69, CD79B, CDK1, CDC20, CDK2, CDK6, CDKN1C, CDKN2D, CFL1, CHEK1, CCR8, CSHL1, CSN3, NKX2-5, CTBP1, CTLA4, CTNNA1, CTSG, CX3CR1, CYLD,
CYP2D6, CYP3A4, CYP17A1, DACH1, DAP, DAPK1, BRINP1, GADD45A, DDX6, NQO1, DNM2, DUSP6, DYRK1A, E2F1, EBF1, EDNRA, EGFR, EIF4A2, EIF4G1, EIF5A, ELANE, MARK2, EPAS1, EPHX1, EPO,
EPOR, ETS2, ETV5, EYA2, FANCA, FANCC, FANCD2, FANCB, FCGR2A, FER, FGF2, FGFR3, FHIT, FOXD4, FMR1, FRK, FRZB, G6PD, GBA1, GNB2, XCR1, GPR34, GPR42, GPT, GRB10,
GSN, GSTA2, GSTM1, GSTP1, GSTT1, H2AX, HDAC1, HDAC2, HHEX, HLA-A, MNX1, HLA-DPB1, HLA-E, HNRNPA1, HOXA7, HOXA11, HOXA13, HOXB@, HOXB3, HOXC5, HOXC11, HOXC13, HOXD@, HOXD11, HPRT1,
AGFG1, HES1, HSD11B2, HSP90AB1, HSPG2, HTC2, HTN1, IGFBP2, RBPJ, IGL, IKBKB, IL1A, IL1B, IL1RN, IL2RG, IL3RA, CXCR2, IL13, TNFRSF9, IL18, ILK, IRF1, ISG20, ITGAL, ITGB2,
ITGB3, EIF6, ITK, KCNH2, KDR, KLRC1, KRT7, RPSA, LCK, LEPR, LORICRIN, LOXL2, LPP, LTB, MAD2L1, SMAD3, SMAD4, SMAD5, MAL, MEF2C, MEF2D, MEIS2, MAP3K1, MET, CD99,
AFF1, AFDN, MME, MN1, MRC1, MRE11, MSH2, MTCP1, MTHFR, MXI1, MYCN, MYOD1, NCAM1, NUCLEOLIN, NDN, NF1, NFATC1, NFKBIE, NGF, NME1, NOS1, NOS2, NOTCH2, NPR2, P2RX7,
PAFAH1B1, PAK1, PAWR, PAX3, PCNA, PDC, PDCD2, PDE4A, PDE4B, PDGFRA, ABCB1, PHF1, PIK3R1, PIK3R2, PIN1, PIP4K2A, PKM, PKNOX1, PLK1, FXYD1, PLSCR1, PRRX1, PODXL, POU5F1, PRKAA1,
PRKAA2, PRKAB1, PRKCA, PRKCD, EIF2AK2, PSMB9, PSMD7, PTPRC, PTPRJ, PTPRO, PTPRR, RAC2, RAD23B, RAG1, RAP1B, RAP2B, RARB, PLAAT4, RASGRF1, RASGRF2, RB1, RBL2, REL, RET, RPL22,
RPLP0, RPS14, RXRA, S100A1, S100A8, S100B, SALL1, ATXN1, CCL2, CCL3, CCL20, SELE, SFRP1, SRSF2, SH3BGRL, SH3GL1, SIAH2, PMEL, STIL, SIX1, SNAP25, SON, SPI1, SPIB, SRC,
SRI, SRPK1, SSTR4, STK11, ABCC8, SYK, SYT1, TAF1, HNF1A, TCF7, ZEB1, TFAP2A, TFRC, THY1, TIAM1, TIMP1, TNR, TOP1, TPM3, TPMT, TRAF1, TRPS1, U2AF1, UBE2I, UNG,
UROD, UTY, XPO1, XRCC3, PRDM2, PLA2G7, MAFK, NR4A3, MLF2, HMGA2, ANP32A, CDR3, ELL, NCOA3, FZD6, ULK1, NR0B2, FOXN1, RAE1, CNTNAP1, PIAS1, TP63, AKR1C3, DYNLL1, BECN1,
RIPK1, TNFSF10, TNFRSF6B, SOCS2, KSR1, DLEU2, TSC22D1, ARHGEF7, MCM3AP, CCNA1, F2RL3, SOCS3, PRC1, MTA1, CBFA2T2, PCSK7, LPAR2, PIWIL1, ADGRG1, KLF4, CNOT8, STOML1, LPXN, ABCG2, GAL3ST1,
EEF1E1, NFE2L3, HERPUD1, HDAC9, PCLAF, MAML1, GAB2, RABGAP1L, MAFB, DLEC1, CASP8AP2, HDAC6, BCL2L10, CHAF1A, ABCB6, ABI2, CEBPZ, ZNF197, OLIG2, RABEPK, DLEU1, LANCL1, KLF2, SEMA3A, TUBB4B,
DLC1, BASP1, YAP1, ARIH2, VAV3, MERTK, CREB3, SYNCRIP, CARM1, ATG7, SLC35A1, HEXIM1, CELF1, CXCR6, TNFSF13B, NUDC, KDM5B, ZMYND11, SMR3B, MLLT11, EBNA1BP2, RIPK3, PIM2, CNTRL, WDR5,
CEP43, IL1RAPL1, TREX1, IKZF2, CD93, PLA2R1, KDM2A, CUL9, KDM6B, TBC1D9, ANKRD28, WWC1, ATMIN, USP22, SMCHD1, PPP1R13B, SIRT4, SIRT3, SF3B1, CBX5, TRAM1, CBX7, SUZ12, KAT6B, PATZ1,
SMPX, SH3BP4, PRPF40B, FBXO7, POT1, SIN3A, IBTK, SETBP1, CHTOP, FBXO25, VPS33B, GNL3, DAZAP1, TCL6, MTBP, BBC3, IL37, VENTX, POLM, IGHV3-21, RGCC, CNOT7, TLX3, ERVW-1, RPS27L,
MLXIPL, RMDN1, SBDS, EGFL7, DACT1, PLA1A, ATRAID, WNT16, SUCO, NCKIPSD, SCLY, RAB6B, SRRT, ASB2, CD244, KDM3B, BCL11A, CLIC5, GPR84, SETD4, ANLN, PIMREG, PAF1, PPP1R12C, BCOR,
CASZ1, NSD3, LAMTOR1, SHQ1, RMDN3, RCBTB1, TRIM62, MEG3, RBM38, CHD7, SYBU, URGCP, YJU2, ATF7IP, ASH1L, RNF20, LTB4R2, SLC2A4RG, FMN2, PRDM9, PRDM11, ACKR3, MTA3, ARHGAP20, CIP2A,
METTL14, TRIB3, CCAR2, ERVK-6, MLST8, ATG3, GORASP1, SMURF2, RBM15, RFX7, WNK1, RERGL, STN1, ASRGL1, FBXO11, TET1, EPC1, GKAP1, FIP1L1, RAB1B, FCRL5, FCRL4, CDCA3, AIF1L, JAM3,
SETDB2, BRIP1, KAT8, ARID5B, DRC9, PHF6, CARD11, ZNRF1, SYTL1, ABCC11, CYTOR, APOA5, FAT3, TPPP2, KRABD2, UHMK1, RMDN2, PPM1K, NKX2-3, ARID2, UBR1, CRTC2, GCSAM, C10orf53, TMEM102,
LINC00319, FOXD4L3, P2RY8, ARMH1, PWAR4, FOXD4L4, TBPL2, NANOGP8, LIN28B, MIRLET7B, MIR10A, MIR125A, MIR125B2, MIR126, MIR137, MIR144, MIR193A, MIR222, MIR223, MIR23B, MIR28, MIR9-1, MIR335, MIR375, MIR202,
POU5F1P3, POU5F1P4, HNRNPA1P10, MIR582, MIR600, MIR618, MIR638, CT45A2, HOTAIR, HOTTIP, MIR3151, MICA, ERVK-20, H3P12, ERVK-18, MIR6734, LOC102724560, CST12P, H3P28, MIR223HG

UMLS: C0598766
